Organism: Homo sapiens
Source: Harmonizome dataset GO Cellular Component Annotations 2015
Set type: cellular component

Genes (5):
- MYH2 (myosin heavy chain 2)
- PSTPIP1 (proline-serine-threonine phosphatase interacting protein 1)
- ANLN (anillin, actin binding protein)
- MYH9 (myosin heavy chain 9)
- MAEA (macrophage erythroblast attacher, E3 ubiquitin ligase)

Gene list: actomyosin contractile ring
A cytoskeletal structure composed of actin filaments and myosin that forms beneath the plasma membrane of many cells, including animal cells and yeast cells, in a plane perpendicular to the axis of the spindle, i.e. the cell division plane. Ring contraction is associated with centripetal growth of the membrane that divides the cytoplasm of the two daughter cells. In animal cells, the contractile ring is located inside the plasma membrane at the location of the cleavage furrow. In budding fungal cells, e.g. mitotic S. cerevisiae cells, the contractile ring forms beneath the plasma membrane at the mother-bud neck before mitosis. (Gene Ontology, GO_0005826)
Link: http://amigo.geneontology.org/amigo/term/GO:0005826
